Organism: Homo sapiens
Source: Enrichr library Rare Diseases GeneRIF ARCHS4 Predictions
Set type: genes associated with a disease
Resource: https://www.ncbi.nlm.nih.gov/gene/about-generif

Genes (200):
ABHD12B, ABL1, ACIN1, ACTN4, AHCY, AP1M2, AP3D1, APH1A, ARHGEF16, ARHGEF5, ARID3B, ATXN2L, ATXN7L3, BAG6, BAIAP2L1, BAZ2A, BCAR1, BCL9L, BUB1B, C13orf42, CAPN1, CARM1, CCAR2, CD2AP, CDC42BPB,
CDC42BPG, CDH1, CGN, CHERP, CLDN4, CLDN6, CLDN7, CMTM4, CNOT1, CNOT12, CNOT3, COL18A1, CPSF7, CTNNA1, CTNND1, CYP2S1, DAG1, DCAF15, DDX42, DIDO1, DNM2, DNMT3B, DSG2, EEF2, EIF3B,
EIF4G1, EPCAM, EPHA1, EPHB4, EPS8L2, ERF, ESRP1, ESRP2, F11R, FBXL19, FGFR4, FLNB, FRAS1, FRAT2, FZD7, GANAB, GATAD2A, GCN1, GPC4, GTF3C1, HCFC1, HDGF, HDLBP, HHLA1, HIRA,
HNRNPA3, HNRNPF, HNRNPL, HNRNPU, HNRNPUL1, HUWE1, HYOU1, ICMT, IGF2BP3, ILF3, INCENP, INTS1, ITPR3, JARID2, JPT2, JUP, KCNK5, KDM3B, KDM5C, KHSRP, KIFC1, KLRG2, LAMA5, LARGE2, LARP1,
LASP1, LIN28A, LMNB1, LMNB2, LRP5, LRRK1, LSR, MAML1, MDN1, MINK1, MLEC, MMP15, MOGS, MYBL2, NACC1, NECTIN2, NFE2L1, NHSL3, NOP9, NSD1, NUFIP2, NUP153, OSBP, PABPC1, PACSIN2,
PBX2, PCDH1, PCNX3, PDIA4, PHC1, PHF13, PHRF1, PKP3, PLCB3, PLXNB2, PODXL, POLR2A, POU5F1, PPP1CC, PRR12, PRRC2A, PRSS8, PTBP1, PTPRF, RAB17, RAB25, RAD23B, RBPMS, RBPMS2, RCC2,
RRAS2, RRBP1, SACK1H, SEPHS1, SEPTIN9, SF1, SLC16A1, SLC39A14, SLC39A7, SLC7A3, SMARCD1, SMARCD2, SMG5, SMPD4, SNX33, SP1, SPINDOC, SPINT1, SRRM2, STK24, STK35, STRN4, TCF20, TCF3, TEAD2,
TEAD4, TENT5B, TICRR, TJP1, TJP2, TJP3, TKT, TM9SF3, TMEM63B, TRAF4, TRAF7, TRIM28, TRIM71, U2AF2, UPF1, USP7, VAV2, VRTN, WDR5, WWC2, XPO1, YBX2, ZDHHC5, ZFP42, ZSCAN10

Gene list: Yolk sac tumor
